positive regulation of meiotic nuclear division
Saccharomyces cerevisiae S288C, Gene Ontology annotations

Any process that activates or increases the frequency, rate or extent of meiosis.

Identifier: GO:0045836
Synonyms: positive regulation of meiosis; up regulation of meiosis; up-regulation of meiosis; upregulation of meiosis
Parent terms: is a regulation of meiotic nuclear division; is a positive regulation of meiotic cell cycle; is a positive regulation of nuclear division; is a positive regulation of cell cycle process
Regulates: positively regulates meiotic nuclear division
Child terms with annotated genes: positive regulation of reciprocal meiotic recombination (3); positive regulation of meiosis I (2)
Aspect: biological process
Evidence codes: IGI genetic interaction; IMP mutant phenotype

Genes annotated directly (1):
- CPR1 (peptidylprolyl isomerase CPR1): involved in, IGI with IME2 PMID:15643056; IGI with IME1 PMID:15643056; IMP PMID:15643056

Further genes annotated to more specific terms (5):
- DBF4 (protein serine/threonine kinase activating protein DBF4)
- SWI6 (transcriptional regulator SWI6)
- UFD2 (ubiquitin-ubiquitin ligase UFD2)
- CDC7 (serine/threonine protein kinase CDC7)
- HOP1 (Hop1p)
